aspirin intolerance
Homo sapiens, DisGeNET, all sources

UMLS: C0004059
Class: Sign or Symptom

Score below 0.1, mostly text-mined (23):
LTC4S, CEP68, APRT, ACE, IL4, LYZ, MFAP1, RAB1A, RAN, CCL11, CCL24, SLC22A2, TBXAS1, TWIST1, SPINK5, KIF3A, CYSLTR2, CACNG6, SMAP2, ADAM33, DTD1, FSIP1, RGS7BP
